microRNA set: RP11-1149O23.3
Species: Homo sapiens
Database: miEAA, NPInter mature

microRNAs (7):
- hsa-miR-106a-3p
- hsa-miR-130a-3p
- hsa-miR-181b-3p
- hsa-miR-23a-3p
- hsa-miR-23b-3p
- hsa-miR-23c
- hsa-miR-4262
